Pathway: Hedgehog signaling pathway
Species: Homo sapiens
Database: PANTHER Pathway, Enrichment Map gene sets
Identifier: P00025

Genes (10):
- BTRC (beta-transducin repeat containing E3 ubiquitin protein ligase)
- CREBBP (CREB binding lysine acetyltransferase)
- FBXW11 (F-box and WD repeat domain containing 11)
- GLI1 (GLI family zinc finger 1)
- GLI3 (GLI family zinc finger 3)
- PTCH1 (patched 1)
- SHH (sonic hedgehog signaling molecule)
- SMO (smoothened, frizzled class receptor)
- STK36 (serine/threonine kinase 36)
- SUFU (SUFU negative regulator of hedgehog signaling)
